Human immunodeficiency virus 1 infection (part 1 of 2)
Homo sapiens, miEAA, KEGG mature

microRNAs (1905):
hsa-let-7a-2-3p, hsa-let-7a-3p, hsa-let-7a-5p, hsa-let-7b-3p, hsa-let-7b-5p, hsa-let-7c-3p, hsa-let-7c-5p, hsa-let-7d-5p, hsa-let-7e-5p, hsa-let-7f-1-3p, hsa-let-7f-2-3p, hsa-let-7f-5p, hsa-let-7g-3p, hsa-let-7g-5p, hsa-let-7i-5p, hsa-miR-1-3p, hsa-miR-1-5p, hsa-miR-100-3p, hsa-miR-100-5p, hsa-miR-101-3p, hsa-miR-101-5p, hsa-miR-103a-2-5p, hsa-miR-103a-3p, hsa-miR-105-5p, hsa-miR-106a-3p,
hsa-miR-106a-5p, hsa-miR-106b-3p, hsa-miR-106b-5p, hsa-miR-107, hsa-miR-10a-3p, hsa-miR-10a-5p, hsa-miR-10b-3p, hsa-miR-10b-5p, hsa-miR-1178-3p, hsa-miR-1178-5p, hsa-miR-1179, hsa-miR-1180-5p, hsa-miR-1182, hsa-miR-1183, hsa-miR-1184, hsa-miR-1185-1-3p, hsa-miR-1185-2-3p, hsa-miR-1193, hsa-miR-1199-3p, hsa-miR-1200, hsa-miR-1202, hsa-miR-1205, hsa-miR-1207-3p, hsa-miR-1207-5p, hsa-miR-1208,
hsa-miR-122-5p, hsa-miR-1224-3p, hsa-miR-1225-3p, hsa-miR-1226-3p, hsa-miR-1226-5p, hsa-miR-1227-3p, hsa-miR-1227-5p, hsa-miR-1228-3p, hsa-miR-1229-3p, hsa-miR-122b-3p, hsa-miR-1233-3p, hsa-miR-1233-5p, hsa-miR-1234-3p, hsa-miR-1236-3p, hsa-miR-1237-3p, hsa-miR-1237-5p, hsa-miR-1238-3p, hsa-miR-124-3p, hsa-miR-124-5p, hsa-miR-1244, hsa-miR-1245b-3p, hsa-miR-1245b-5p, hsa-miR-1246, hsa-miR-1247-3p, hsa-miR-1248,
hsa-miR-1249-3p, hsa-miR-1249-5p, hsa-miR-1250-3p, hsa-miR-1251-5p, hsa-miR-1252-3p, hsa-miR-1252-5p, hsa-miR-1253, hsa-miR-1255a, hsa-miR-1255b-5p, hsa-miR-1257, hsa-miR-125a-3p, hsa-miR-125a-5p, hsa-miR-125b-1-3p, hsa-miR-125b-2-3p, hsa-miR-125b-5p, hsa-miR-126-3p, hsa-miR-126-5p, hsa-miR-1260b, hsa-miR-1261, hsa-miR-1262, hsa-miR-1265, hsa-miR-1266-5p, hsa-miR-1267, hsa-miR-1268a, hsa-miR-1268b,
hsa-miR-127-5p, hsa-miR-1270, hsa-miR-1271-3p, hsa-miR-1271-5p, hsa-miR-1272, hsa-miR-1273h-3p, hsa-miR-1273h-5p, hsa-miR-1275, hsa-miR-1276, hsa-miR-1277-5p, hsa-miR-1278, hsa-miR-1279, hsa-miR-128-1-5p, hsa-miR-128-2-5p, hsa-miR-128-3p, hsa-miR-1281, hsa-miR-1282, hsa-miR-1283, hsa-miR-1284, hsa-miR-1285-3p, hsa-miR-1287-3p, hsa-miR-1287-5p, hsa-miR-1288-5p, hsa-miR-1289, hsa-miR-129-1-3p,
hsa-miR-129-2-3p, hsa-miR-129-5p, hsa-miR-1290, hsa-miR-1291, hsa-miR-1292-3p, hsa-miR-1292-5p, hsa-miR-1293, hsa-miR-1294, hsa-miR-1295b-3p, hsa-miR-1295b-5p, hsa-miR-1296-3p, hsa-miR-1296-5p, hsa-miR-1298-5p, hsa-miR-1299, hsa-miR-1301-3p, hsa-miR-1301-5p, hsa-miR-1303, hsa-miR-1304-3p, hsa-miR-1304-5p, hsa-miR-1305, hsa-miR-1306-5p, hsa-miR-1307-3p, hsa-miR-130a-3p, hsa-miR-130a-5p, hsa-miR-130b-3p,
hsa-miR-130b-5p, hsa-miR-132-3p, hsa-miR-1321, hsa-miR-1323, hsa-miR-1324, hsa-miR-133a-3p, hsa-miR-133b, hsa-miR-134-5p, hsa-miR-1343-3p, hsa-miR-1343-5p, hsa-miR-135a-5p, hsa-miR-135b-3p, hsa-miR-135b-5p, hsa-miR-136-5p, hsa-miR-137-3p, hsa-miR-138-1-3p, hsa-miR-138-2-3p, hsa-miR-138-5p, hsa-miR-139-3p, hsa-miR-139-5p, hsa-miR-140-3p, hsa-miR-141-3p, hsa-miR-141-5p, hsa-miR-142-3p, hsa-miR-142-5p,
hsa-miR-143-3p, hsa-miR-143-5p, hsa-miR-144-3p, hsa-miR-145-5p, hsa-miR-1468-3p, hsa-miR-146a-3p, hsa-miR-146a-5p, hsa-miR-146b-3p, hsa-miR-146b-5p, hsa-miR-1470, hsa-miR-148a-3p, hsa-miR-148a-5p, hsa-miR-148b-3p, hsa-miR-149-3p, hsa-miR-149-5p, hsa-miR-150-5p, hsa-miR-151a-3p, hsa-miR-151a-5p, hsa-miR-151b, hsa-miR-152-3p, hsa-miR-152-5p, hsa-miR-153-3p, hsa-miR-153-5p, hsa-miR-1537-5p, hsa-miR-154-3p,
hsa-miR-154-5p, hsa-miR-155-3p, hsa-miR-155-5p, hsa-miR-1587, hsa-miR-15a-3p, hsa-miR-15a-5p, hsa-miR-15b-3p, hsa-miR-15b-5p, hsa-miR-16-1-3p, hsa-miR-16-2-3p, hsa-miR-16-5p, hsa-miR-17-3p, hsa-miR-17-5p, hsa-miR-181a-2-3p, hsa-miR-181a-5p, hsa-miR-181b-2-3p, hsa-miR-181b-3p, hsa-miR-181b-5p, hsa-miR-181c-5p, hsa-miR-181d-5p, hsa-miR-182-5p, hsa-miR-1827, hsa-miR-183-3p, hsa-miR-183-5p, hsa-miR-184,
hsa-miR-185-3p, hsa-miR-185-5p, hsa-miR-186-3p, hsa-miR-186-5p, hsa-miR-187-3p, hsa-miR-187-5p, hsa-miR-188-3p, hsa-miR-188-5p, hsa-miR-18a-3p, hsa-miR-18a-5p, hsa-miR-18b-3p, hsa-miR-18b-5p, hsa-miR-1908-3p, hsa-miR-1908-5p, hsa-miR-1909-3p, hsa-miR-1909-5p, hsa-miR-190a-3p, hsa-miR-190a-5p, hsa-miR-190b-5p, hsa-miR-1910-3p, hsa-miR-1910-5p, hsa-miR-1911-3p, hsa-miR-1911-5p, hsa-miR-1912-3p, hsa-miR-1913,
hsa-miR-1914-3p, hsa-miR-1915-3p, hsa-miR-1915-5p, hsa-miR-192-3p, hsa-miR-192-5p, hsa-miR-193a-3p, hsa-miR-193a-5p, hsa-miR-193b-3p, hsa-miR-193b-5p, hsa-miR-194-3p, hsa-miR-194-5p, hsa-miR-195-3p, hsa-miR-195-5p, hsa-miR-196a-3p, hsa-miR-196a-5p, hsa-miR-196b-3p, hsa-miR-196b-5p, hsa-miR-197-3p, hsa-miR-197-5p, hsa-miR-1972, hsa-miR-1976, hsa-miR-198, hsa-miR-199a-3p, hsa-miR-199a-5p, hsa-miR-199b-3p,
hsa-miR-19a-3p, hsa-miR-19a-5p, hsa-miR-19b-1-5p, hsa-miR-19b-2-5p, hsa-miR-19b-3p, hsa-miR-200a-3p, hsa-miR-200b-3p, hsa-miR-200c-3p, hsa-miR-202-3p, hsa-miR-202-5p, hsa-miR-203a-3p, hsa-miR-203a-5p, hsa-miR-203b-3p, hsa-miR-204-3p, hsa-miR-204-5p, hsa-miR-205-3p, hsa-miR-205-5p, hsa-miR-2053, hsa-miR-2054, hsa-miR-206, hsa-miR-208a-3p, hsa-miR-208a-5p, hsa-miR-208b-3p, hsa-miR-208b-5p, hsa-miR-20a-3p,
hsa-miR-20a-5p, hsa-miR-20b-3p, hsa-miR-20b-5p, hsa-miR-21-3p, hsa-miR-21-5p, hsa-miR-211-3p, hsa-miR-211-5p, hsa-miR-2110, hsa-miR-2113, hsa-miR-2114-5p, hsa-miR-2115-3p, hsa-miR-2116-3p, hsa-miR-2117, hsa-miR-212-3p, hsa-miR-212-5p, hsa-miR-214-3p, hsa-miR-214-5p, hsa-miR-215-3p, hsa-miR-215-5p, hsa-miR-216a-3p, hsa-miR-216a-5p, hsa-miR-216b-3p, hsa-miR-216b-5p, hsa-miR-217-5p, hsa-miR-218-1-3p,
hsa-miR-218-2-3p, hsa-miR-218-5p, hsa-miR-219a-2-3p, hsa-miR-219b-3p, hsa-miR-219b-5p, hsa-miR-22-3p, hsa-miR-221-3p, hsa-miR-221-5p, hsa-miR-222-3p, hsa-miR-222-5p, hsa-miR-223-3p, hsa-miR-223-5p, hsa-miR-224-5p, hsa-miR-2276-3p, hsa-miR-2276-5p, hsa-miR-2278, hsa-miR-2392, hsa-miR-23a-3p, hsa-miR-23a-5p, hsa-miR-23b-3p, hsa-miR-23c, hsa-miR-24-2-5p, hsa-miR-24-3p, hsa-miR-2467-3p, hsa-miR-2467-5p,
hsa-miR-25-3p, hsa-miR-25-5p, hsa-miR-2681-3p, hsa-miR-2681-5p, hsa-miR-2682-3p, hsa-miR-2682-5p, hsa-miR-26a-1-3p, hsa-miR-26a-2-3p, hsa-miR-26a-5p, hsa-miR-26b-5p, hsa-miR-27a-3p, hsa-miR-27a-5p, hsa-miR-27b-3p, hsa-miR-27b-5p, hsa-miR-28-5p, hsa-miR-2861, hsa-miR-296-3p, hsa-miR-296-5p, hsa-miR-297, hsa-miR-298, hsa-miR-299-3p, hsa-miR-29a-3p, hsa-miR-29a-5p, hsa-miR-29b-1-5p, hsa-miR-29b-3p,
hsa-miR-29c-3p, hsa-miR-300, hsa-miR-301a-3p, hsa-miR-301a-5p, hsa-miR-301b-3p, hsa-miR-301b-5p, hsa-miR-302a-3p, hsa-miR-302a-5p, hsa-miR-302b-3p, hsa-miR-302b-5p, hsa-miR-302c-3p, hsa-miR-302c-5p, hsa-miR-302d-3p, hsa-miR-302d-5p, hsa-miR-302e, hsa-miR-302f, hsa-miR-3064-3p, hsa-miR-3065-3p, hsa-miR-3065-5p, hsa-miR-3074-3p, hsa-miR-3074-5p, hsa-miR-30a-3p, hsa-miR-30a-5p, hsa-miR-30b-3p, hsa-miR-30b-5p,
hsa-miR-30c-1-3p, hsa-miR-30c-2-3p, hsa-miR-30c-5p, hsa-miR-30d-3p, hsa-miR-30d-5p, hsa-miR-30e-3p, hsa-miR-30e-5p, hsa-miR-31-3p, hsa-miR-31-5p, hsa-miR-3115, hsa-miR-3116, hsa-miR-3119, hsa-miR-3120-3p, hsa-miR-3122, hsa-miR-3123, hsa-miR-3124-3p, hsa-miR-3125, hsa-miR-3126-5p, hsa-miR-3127-3p, hsa-miR-3127-5p, hsa-miR-3128, hsa-miR-3129-5p, hsa-miR-3130-3p, hsa-miR-3130-5p, hsa-miR-3132,
hsa-miR-3133, hsa-miR-3134, hsa-miR-3135b, hsa-miR-3136-3p, hsa-miR-3136-5p, hsa-miR-3137, hsa-miR-3138, hsa-miR-3139, hsa-miR-3140-3p, hsa-miR-3141, hsa-miR-3142, hsa-miR-3143, hsa-miR-3144-3p, hsa-miR-3144-5p, hsa-miR-3145-5p, hsa-miR-3148, hsa-miR-3149, hsa-miR-3150a-3p, hsa-miR-3150b-3p, hsa-miR-3151-3p, hsa-miR-3151-5p, hsa-miR-3152-3p, hsa-miR-3152-5p, hsa-miR-3153, hsa-miR-3154,
hsa-miR-3155a, hsa-miR-3155b, hsa-miR-3157-3p, hsa-miR-3157-5p, hsa-miR-3158-5p, hsa-miR-3159, hsa-miR-3160-3p, hsa-miR-3160-5p, hsa-miR-3161, hsa-miR-3162-3p, hsa-miR-3162-5p, hsa-miR-3163, hsa-miR-3164, hsa-miR-3165, hsa-miR-3166, hsa-miR-3167, hsa-miR-3169, hsa-miR-3170, hsa-miR-3173-3p, hsa-miR-3175, hsa-miR-3176, hsa-miR-3178, hsa-miR-3179, hsa-miR-3180, hsa-miR-3180-3p,
hsa-miR-3180-5p, hsa-miR-3182, hsa-miR-3183, hsa-miR-3184-5p, hsa-miR-3185, hsa-miR-3187-3p, hsa-miR-3187-5p, hsa-miR-3188, hsa-miR-3189-5p, hsa-miR-3190-3p, hsa-miR-3190-5p, hsa-miR-3191-3p, hsa-miR-3191-5p, hsa-miR-3192-3p, hsa-miR-3192-5p, hsa-miR-3194-5p, hsa-miR-3196, hsa-miR-32-5p, hsa-miR-3200-3p, hsa-miR-3202, hsa-miR-320a-3p, hsa-miR-320b, hsa-miR-320c, hsa-miR-320d, hsa-miR-323a-3p,
hsa-miR-323b-3p, hsa-miR-324-3p, hsa-miR-324-5p, hsa-miR-326, hsa-miR-328-3p, hsa-miR-329-3p, hsa-miR-330-3p, hsa-miR-330-5p, hsa-miR-331-3p, hsa-miR-335-3p, hsa-miR-335-5p, hsa-miR-337-3p, hsa-miR-338-3p, hsa-miR-338-5p, hsa-miR-339-3p, hsa-miR-339-5p, hsa-miR-33a-3p, hsa-miR-33a-5p, hsa-miR-33b-5p, hsa-miR-340-3p, hsa-miR-340-5p, hsa-miR-342-3p, hsa-miR-342-5p, hsa-miR-345-3p, hsa-miR-346,
hsa-miR-34a-3p, hsa-miR-34a-5p, hsa-miR-34b-3p, hsa-miR-34b-5p, hsa-miR-34c-5p, hsa-miR-3529-3p, hsa-miR-3605-5p, hsa-miR-3606-3p, hsa-miR-3606-5p, hsa-miR-3609, hsa-miR-361-3p, hsa-miR-361-5p, hsa-miR-3611, hsa-miR-3612, hsa-miR-3613-3p, hsa-miR-3614-3p, hsa-miR-3614-5p, hsa-miR-3615, hsa-miR-3616-3p, hsa-miR-3616-5p, hsa-miR-3617-5p, hsa-miR-3619-3p, hsa-miR-3619-5p, hsa-miR-362-3p, hsa-miR-362-5p,
hsa-miR-3620-3p, hsa-miR-3620-5p, hsa-miR-3621, hsa-miR-3622a-3p, hsa-miR-3622b-3p, hsa-miR-3622b-5p, hsa-miR-363-3p, hsa-miR-363-5p, hsa-miR-3646, hsa-miR-3649, hsa-miR-3650, hsa-miR-3652, hsa-miR-3655, hsa-miR-3658, hsa-miR-3659, hsa-miR-365a-3p, hsa-miR-365b-3p, hsa-miR-3662, hsa-miR-3663-5p, hsa-miR-3664-3p, hsa-miR-3664-5p, hsa-miR-3665, hsa-miR-3666, hsa-miR-3667-3p, hsa-miR-3667-5p,
hsa-miR-367-3p, hsa-miR-367-5p, hsa-miR-3671, hsa-miR-3672, hsa-miR-3674, hsa-miR-3675-5p, hsa-miR-3678-3p, hsa-miR-3678-5p, hsa-miR-3679-3p, hsa-miR-3680-3p, hsa-miR-3680-5p, hsa-miR-3681-3p, hsa-miR-3682-5p, hsa-miR-3685, hsa-miR-3686, hsa-miR-3688-5p, hsa-miR-3689a-3p, hsa-miR-3689a-5p, hsa-miR-3689b-3p, hsa-miR-3689b-5p, hsa-miR-3689c, hsa-miR-3689d, hsa-miR-3689e, hsa-miR-3689f, hsa-miR-369-3p,
hsa-miR-3690, hsa-miR-3691-3p, hsa-miR-3691-5p, hsa-miR-3692-3p, hsa-miR-3692-5p, hsa-miR-370-3p, hsa-miR-3714, hsa-miR-371a-5p, hsa-miR-371b-3p, hsa-miR-371b-5p, hsa-miR-372-3p, hsa-miR-372-5p, hsa-miR-373-3p, hsa-miR-373-5p, hsa-miR-374a-3p, hsa-miR-374a-5p, hsa-miR-374b-3p, hsa-miR-374b-5p, hsa-miR-374c-5p, hsa-miR-375-3p, hsa-miR-376a-3p, hsa-miR-376b-3p, hsa-miR-376c-3p, hsa-miR-377-3p, hsa-miR-377-5p,
hsa-miR-378a-3p, hsa-miR-378a-5p, hsa-miR-378b, hsa-miR-378c, hsa-miR-378d, hsa-miR-378e, hsa-miR-378f, hsa-miR-378h, hsa-miR-378i, hsa-miR-378j, hsa-miR-379-3p, hsa-miR-379-5p, hsa-miR-380-3p, hsa-miR-381-3p, hsa-miR-382-3p, hsa-miR-382-5p, hsa-miR-383-3p, hsa-miR-383-5p, hsa-miR-384, hsa-miR-3907, hsa-miR-3908, hsa-miR-3909, hsa-miR-3910, hsa-miR-3913-3p, hsa-miR-3913-5p,
hsa-miR-3914, hsa-miR-3915, hsa-miR-3916, hsa-miR-3918, hsa-miR-3919, hsa-miR-3920, hsa-miR-3921, hsa-miR-3922-3p, hsa-miR-3922-5p, hsa-miR-3924, hsa-miR-3925-5p, hsa-miR-3926, hsa-miR-3927-3p, hsa-miR-3927-5p, hsa-miR-3928-3p, hsa-miR-3929, hsa-miR-3934-3p, hsa-miR-3934-5p, hsa-miR-3936, hsa-miR-3937, hsa-miR-3938, hsa-miR-3940-3p, hsa-miR-3940-5p, hsa-miR-3941, hsa-miR-3944-5p,
hsa-miR-3945, hsa-miR-3960, hsa-miR-3972, hsa-miR-3973, hsa-miR-3974, hsa-miR-3976, hsa-miR-3977, hsa-miR-3978, hsa-miR-409-3p, hsa-miR-409-5p, hsa-miR-410-3p, hsa-miR-411-3p, hsa-miR-411-5p, hsa-miR-412-3p, hsa-miR-421, hsa-miR-422a, hsa-miR-423-3p, hsa-miR-423-5p, hsa-miR-424-5p, hsa-miR-425-3p, hsa-miR-425-5p, hsa-miR-4251, hsa-miR-4252, hsa-miR-4253, hsa-miR-4254,
hsa-miR-4255, hsa-miR-4256, hsa-miR-4257, hsa-miR-4258, hsa-miR-4260, hsa-miR-4261, hsa-miR-4262, hsa-miR-4263, hsa-miR-4270, hsa-miR-4271, hsa-miR-4273, hsa-miR-4275, hsa-miR-4276, hsa-miR-4277, hsa-miR-4278, hsa-miR-4279, hsa-miR-4280, hsa-miR-4282, hsa-miR-4283, hsa-miR-4284, hsa-miR-4286, hsa-miR-4287, hsa-miR-429, hsa-miR-4290, hsa-miR-4291,
hsa-miR-4292, hsa-miR-4293, hsa-miR-4294, hsa-miR-4295, hsa-miR-4297, hsa-miR-4299, hsa-miR-4300, hsa-miR-4301, hsa-miR-4302, hsa-miR-4304, hsa-miR-4306, hsa-miR-4307, hsa-miR-4308, hsa-miR-431-5p, hsa-miR-4310, hsa-miR-4311, hsa-miR-4312, hsa-miR-4313, hsa-miR-4314, hsa-miR-4317, hsa-miR-4318, hsa-miR-432-3p, hsa-miR-432-5p, hsa-miR-4320, hsa-miR-4323,
hsa-miR-4324, hsa-miR-4325, hsa-miR-4327, hsa-miR-4328, hsa-miR-4329, hsa-miR-433-3p, hsa-miR-4330, hsa-miR-4418, hsa-miR-4420, hsa-miR-4421, hsa-miR-4423-5p, hsa-miR-4424, hsa-miR-4425, hsa-miR-4426, hsa-miR-4428, hsa-miR-4429, hsa-miR-4430, hsa-miR-4432, hsa-miR-4433a-3p, hsa-miR-4433b-3p, hsa-miR-4433b-5p, hsa-miR-4434, hsa-miR-4435, hsa-miR-4436a, hsa-miR-4436b-3p,
hsa-miR-4436b-5p, hsa-miR-4437, hsa-miR-4438, hsa-miR-4439, hsa-miR-4441, hsa-miR-4446-3p, hsa-miR-4447, hsa-miR-4450, hsa-miR-4451, hsa-miR-4452, hsa-miR-4453, hsa-miR-4454, hsa-miR-4455, hsa-miR-4456, hsa-miR-4457, hsa-miR-4458, hsa-miR-4463, hsa-miR-4467, hsa-miR-4468, hsa-miR-4469, hsa-miR-4470, hsa-miR-4471, hsa-miR-4472, hsa-miR-4474-5p, hsa-miR-4475,
hsa-miR-4476, hsa-miR-4477a, hsa-miR-4477b, hsa-miR-4478, hsa-miR-448, hsa-miR-4480, hsa-miR-4481, hsa-miR-4482-3p, hsa-miR-4482-5p, hsa-miR-4483, hsa-miR-4485-5p, hsa-miR-4486, hsa-miR-4487, hsa-miR-4488, hsa-miR-4489, hsa-miR-4490, hsa-miR-4492, hsa-miR-4493, hsa-miR-4495, hsa-miR-4498, hsa-miR-449a, hsa-miR-449b-3p, hsa-miR-449c-5p, hsa-miR-4500, hsa-miR-4502,
hsa-miR-4504, hsa-miR-4505, hsa-miR-4506, hsa-miR-4507, hsa-miR-450a-1-3p, hsa-miR-450a-2-3p, hsa-miR-450a-5p, hsa-miR-450b-3p, hsa-miR-450b-5p, hsa-miR-4510, hsa-miR-4511, hsa-miR-4512, hsa-miR-4513, hsa-miR-4514, hsa-miR-4516, hsa-miR-4517, hsa-miR-4518, hsa-miR-4519, hsa-miR-451a, hsa-miR-451b, hsa-miR-452-5p, hsa-miR-4520-3p, hsa-miR-4524a-3p, hsa-miR-4524a-5p, hsa-miR-4524b-3p,
hsa-miR-4524b-5p, hsa-miR-4525, hsa-miR-4528, hsa-miR-4530, hsa-miR-4531, hsa-miR-4533, hsa-miR-4534, hsa-miR-4537, hsa-miR-4538, hsa-miR-4539, hsa-miR-454-3p, hsa-miR-454-5p, hsa-miR-455-3p, hsa-miR-455-5p, hsa-miR-4632-3p, hsa-miR-4632-5p, hsa-miR-4633-5p, hsa-miR-4635, hsa-miR-4638-3p, hsa-miR-4638-5p, hsa-miR-4639-3p, hsa-miR-4639-5p, hsa-miR-4640-5p, hsa-miR-4643, hsa-miR-4644,
hsa-miR-4645-5p, hsa-miR-4646-3p, hsa-miR-4646-5p, hsa-miR-4647, hsa-miR-4649-3p, hsa-miR-4649-5p, hsa-miR-4650-5p, hsa-miR-4651, hsa-miR-4652-3p, hsa-miR-4652-5p, hsa-miR-4653-3p, hsa-miR-4653-5p, hsa-miR-4654, hsa-miR-4656, hsa-miR-4659a-3p, hsa-miR-4659b-3p, hsa-miR-466, hsa-miR-4660, hsa-miR-4662a-3p, hsa-miR-4662b, hsa-miR-4664-5p, hsa-miR-4665-5p, hsa-miR-4666a-3p, hsa-miR-4666b, hsa-miR-4667-3p,
hsa-miR-4668-3p, hsa-miR-4668-5p, hsa-miR-4670-3p, hsa-miR-4671-3p, hsa-miR-4671-5p, hsa-miR-4672, hsa-miR-4673, hsa-miR-4675, hsa-miR-4676-5p, hsa-miR-4678, hsa-miR-4680-3p, hsa-miR-4680-5p, hsa-miR-4682, hsa-miR-4683, hsa-miR-4684-5p, hsa-miR-4685-3p, hsa-miR-4685-5p, hsa-miR-4686, hsa-miR-4687-5p, hsa-miR-4688, hsa-miR-4689, hsa-miR-4690-3p, hsa-miR-4691-3p, hsa-miR-4691-5p, hsa-miR-4692,
hsa-miR-4693-3p, hsa-miR-4693-5p, hsa-miR-4694-3p, hsa-miR-4695-3p, hsa-miR-4695-5p, hsa-miR-4696, hsa-miR-4697-3p, hsa-miR-4697-5p, hsa-miR-4698, hsa-miR-4699-3p, hsa-miR-4700-3p, hsa-miR-4701-3p, hsa-miR-4701-5p, hsa-miR-4703-3p, hsa-miR-4704-3p, hsa-miR-4704-5p, hsa-miR-4705, hsa-miR-4706, hsa-miR-4707-3p, hsa-miR-4707-5p, hsa-miR-4708-5p, hsa-miR-4709-3p, hsa-miR-4709-5p, hsa-miR-4710, hsa-miR-4711-3p,
hsa-miR-4711-5p, hsa-miR-4712-3p, hsa-miR-4713-3p, hsa-miR-4713-5p, hsa-miR-4714-3p, hsa-miR-4714-5p, hsa-miR-4715-3p, hsa-miR-4716-3p, hsa-miR-4716-5p, hsa-miR-4717-3p, hsa-miR-4717-5p, hsa-miR-4718, hsa-miR-4719, hsa-miR-4720-3p, hsa-miR-4720-5p, hsa-miR-4722-3p, hsa-miR-4722-5p, hsa-miR-4723-3p, hsa-miR-4723-5p, hsa-miR-4724-5p, hsa-miR-4725-3p, hsa-miR-4725-5p, hsa-miR-4726-3p, hsa-miR-4726-5p, hsa-miR-4728-5p
